# cellular response to vascular endothelial growth factor stimulus (GO:0035924)

Organism: Mus musculus
Source: miEAA, GO Annotations indirect mature

microRNAs (69):
mmu-miR-466i-3p, mmu-miR-124-3p, mmu-miR-214-3p, mmu-miR-466a-5p, mmu-miR-466k, mmu-miR-150-5p, mmu-miR-466i-5p, mmu-miR-200a-3p, mmu-miR-297b-5p, mmu-miR-34a-5p, mmu-miR-15a-5p, mmu-miR-26a-5p, mmu-miR-16-5p, mmu-miR-17-3p, mmu-miR-200c-3p, mmu-miR-101a-3p, mmu-miR-381-3p, mmu-miR-29b-3p, mmu-miR-93-5p, mmu-miR-149-5p, mmu-miR-1187, mmu-miR-34c-5p, mmu-miR-329-3p, mmu-miR-466l-5p, mmu-miR-20a-5p,
mmu-miR-139-5p, mmu-miR-291b-3p, mmu-miR-466d-5p, mmu-miR-297a-5p, mmu-miR-883a-3p, mmu-miR-200b-3p, mmu-miR-141-3p, mmu-miR-466e-5p, mmu-miR-182-5p, mmu-miR-146b-5p, mmu-miR-362-3p, mmu-miR-499-5p, mmu-miR-146a-3p, mmu-miR-34a-3p, mmu-miR-142a-3p, mmu-miR-883b-3p, mmu-miR-17-5p, mmu-miR-126a-3p, mmu-miR-511-3p, mmu-miR-871-5p, mmu-miR-155-5p, mmu-miR-9-5p, mmu-miR-181a-5p, mmu-miR-466f-3p, mmu-miR-34b-5p,
mmu-miR-466p-5p, mmu-miR-539-3p, mmu-miR-20b-5p, mmu-miR-709, mmu-miR-1198-5p, mmu-miR-146a-5p, mmu-miR-324-3p, mmu-miR-429-3p, mmu-miR-297c-5p, mmu-miR-21a-5p, mmu-miR-342-5p, mmu-miR-106b-5p, mmu-miR-199a-3p, mmu-let-7b-5p, mmu-miR-30e-5p, mmu-miR-106a-5p, mmu-miR-29b-1-5p, mmu-miR-380-3p, mmu-miR-340-5p
